Phenotype: Gastrointestinal obstruction
Species: Homo sapiens
Database: Human Phenotype Ontology gene annotations
Identifier: HP:0004796
Synonyms: GI obstruction; Obstruction in digestive tract
Parent terms: is a Functional abnormality of the gastrointestinal tract
Child terms with annotated genes: Intestinal obstruction (83); Functional intestinal obstruction (11)

Genes with this phenotype in their diseases (1):
- MNX1 (motor neuron and pancreas homeobox 1): Currarino triad (OMIM:176450)

Further genes annotated to more specific terms (93):
ARPC5, KIT, PDGFRB, IL6, ABCD1, FOXP3, APC, SLC11A1, MITF, CEACAM3, JAK3, HMBS, KCNN4, EWSR1, TNFRSF1A, SLC26A9, TTC7A, SEMA3C, RABL3, ALK, SMAD4, EXT2, MYC, CALR, CD55,
SOX10, SDHA, MYH11, CTNNB1, NRTN, SDHC, EDN3, SEMA3D, DCTN4, TP53, CTLA4, GSTM3, MIF, CDKN2A, PDGFRA, ERBB3, JAK2, PRTN3, TGFB1, SREBF1, STK11, WT1, GDNF, MVK, EDNRB,
SERPINA1, STX1A, SDHD, SLC6A8, ATP7A, BRCA2, SLC6A14, PPOX, EFEMP1, HFE, EXT1, SDHB, KRAS, F5, BRCA1, GCLC, KIF26A, PTPN22, EDNRA, GUCY2C, HMOX1, CAVIN1, SMO, SLC9A3, RET,
CLCA4, TBCE, CEACAM6, FCGR2A, ECE1, MEFV, PALLD, SLC18A3, NOTCH3, ERBB2, FAH, CFTR, NOD2, MTRFR, HLA-DPB1, HLA-DPA1, PALB2, ERCC2
